retrograde vesicle-mediated transport, Golgi to ER (GO:0006890)
Saccharomyces cerevisiae, YeastEnrichr library GO Biological Process 2018

Set type: genes annotated to a Gene Ontology biological process

Genes (32):
- BET1 (Bet1p)
- COP1 (coatomer subunit alpha)
- DSL1 (Dsl1p)
- ERV41 (Erv41p)
- ERV46 (retrograde cargo receptor ERV46)
- GCS1 (GTPase-activating protein GCS1)
- GEA1 (Arf family guanine nucleotide exchange factor GEA1)
- GEA2 (Arf family guanine nucleotide exchange factor GEA2)
- GET1 (GET complex subunit GET1)
- GET2 (GET complex subunit GET2)
- GET3 (guanine nucleotide exchange factor GET3)
- GLO3 (ADP-ribosylation factor GTPase-activating protein)
- NEO1 (aminophospholipid-translocating P4-type ATPase NEO1)
- RER1 (protein retrieval receptor)
- RET2 (coatomer subunit delta)
- RET3 (coatomer subunit zeta)
- SEC20 (Sec20p)
- SEC21 (coatomer subunit gamma)
- SEC22 (SNAP receptor SEC22)
- SEC27 (coatomer subunit beta')
- SEC39 (Sec39p)
- SLY1 (syntaxin-binding protein)
- TIP20 (Tip20p)
- TRX1 (thioredoxin TRX1)
- TRX2 (thioredoxin TRX2)
- UFE1 (Ufe1p)
- USE1 (SNAP receptor USE1)
- VPS74 (Vps74p)
- YHR022C (uncharacterized protein)
- YOL107W (uncharacterized protein)
- YPT1 (Rab family GTPase YPT1)
- YPT6 (Rab family GTPase YPT6)
